Organism: Homo sapiens
Source: miEAA, miRPathDB GO Biological process mature

microRNAs (12):
hsa-miR-1-3p, hsa-miR-126-3p, hsa-miR-130a-3p, hsa-miR-196b-5p, hsa-miR-206, hsa-miR-302a-5p, hsa-miR-448, hsa-miR-451a, hsa-miR-4670-5p, hsa-miR-494-3p, hsa-miR-6716-3p, hsa-miR-9-5p

microRNA set: cellular ion homeostasis
